Organism: Homo sapiens
Source: Probes & Drugs

Targets (10):
- ALDH1A1 (aldehyde dehydrogenase 1 family member A1): biochemical pActivity 4.45
- AMPC: biochemical pActivity 4.35
- GLA (galactosidase alpha): biochemical pActivity 4.4
- HPGD (15-hydroxyprostaglandin dehydrogenase): biochemical pActivity 4.45
- HSD17B10 (hydroxysteroid 17-beta dehydrogenase 10): biochemical pActivity 4.5
- HTT (huntingtin): biochemical pActivity 4.75
- KDM4E (lysine demethylase 4E): biochemical pActivity 4.45
- LMNA (lamin A/C): biochemical pActivity 5.05
- MAPK10 (mitogen-activated protein kinase 10): biochemical pActivity 5.38
- RORC (RAR related orphan receptor C): biochemical pActivity 4.8

Compound: PD226174
